Hey2 (hairy/enhancer-of-split related with YRPW motif 2) (part 3 of 4)
Mus musculus, TFLink, small- and large-scale evidence

Targets, continued:
Fbxo4, Grk2, Scube3, Snrnp25, Micall2, Itfg1, A930033H14Rik, Acot4, Gprc5a, Cox18, Cntnap5c, Adgrl1, Tuba8, Cfap210, Trpc7, Vim, Shb, Gm9945, Nek8, Dcaf4, Marchf2, Mthfsd, Sfxn5, Timm22, Nos1ap,
Atg5, Cracdl, Rtn1, Lynx1, Atp6v0a2, 4930558K02Rik, Actr6, Mtnd5, Ttll10, Fbxw17, Dock1, Cacna1c, Dstn, Kdsr, Mark3, Best1, Rab22a, Nr1d1, Cs, Cog5, Pop5, Lbhd2, Zfp663, Smchd1, Dynlt2b,
Zfp423, Satb1, Map3k12, Abca1, Oser1, Arhgef16, Tmem143, Slc4a4, Snx27, Cald1, Tnfrsf12a, Fmnl2, Marchf3, Glt8d1, Agrn, Dydc2, Sf3b2, Ntn1, Mex3d, Stard3nl, Usp11, Gpsm2, Ccl25, Nsa2, Ptpn6,
Jag1, Gng4, Ehmt2, P2rx3, Slc39a1, Sowahd, Tm6sf2, Lyzl4, Mtor, Hspa4, Phtf1, Caskin1, Cpne4, Plscr3, Cadm2, Uhrf1, Rab26, Mtbp, Tmem267, Rps15a, Gemin6, Niban1, Pigb, Phf2, Cpxm2,
Fbxo6, Cyhr1, Map7, Chst9, Smn1, Bzw2, Brat1, Rab1a, Herc2, Relch, Flot1, Phc2, Mga, Ube2v1, Kifap3, Srsf1, Zfp597, Isca1, Emc8, Dgkb, Lrrfip2, Dynlrb1, Rrm2, Nemf, Gnmt,
Ago3, Wasl, Slc66a2, Dmac2, Ttpal, Grin2c, Ufm1, Eid1, Ppp4r1, Sirt7, Dlx1, Rufy1, Ado, Prep, Ehmt1, Ifitm1, Ankrd17, Col7a1, Xrcc6, Atpsckmt, Tdp2, Gm28051, Rmdn1, Drap1, Sar1a,
Ddx39b, Lrp3, Cenpf, Mto1, Tfpi, Omg, Snx5, Fgl2, Atp5f1a, Homer1, Olfm1, Qpctl, Afdn, Dennd4b, A730071L15Rik, Stard4, Ssr1, Suclg1, Polr3b, Adnp, Ccdc47, Cyb5r4, Parp8, Rasl11b, Tdg,
Defb52, Shroom3, Gm3411, Dus2, Xkr5, Ccdc85c, Smim24, Zfyve19, Pex11b, Cdk10, Emilin1, Vps50, Slc25a5, Csk, Pla2g12a, Olfml2b, Dennd4c, Sptssa, Cdc40, Traf2, Klhl25, Mfap1b, Ctnnal1, Pla2g12b, Sec22c,
Zbtb9, Pkn2, Tap1, Wdsub1, Irx2, Ddx39a, Oas3, Foxm1, Tpgs1, Slc30a1, Elavl1, Slfn9, Ncaph2, Dkc1, Nrm, Far1, Tbcel, Nutf2, Ercc4, Nrg3, Vat1, Mapk8, Scube1, Glb1, Gemin7,
Zbtb44, Atp6v1c1, Zfp703, Smarcd2, Gars1, Lrriq1, P4hb, Plcb2, L1td1, Mt3, Otulinl, Cyp1b1, Gpatch3, Pou5f1, Polr2m, Parp3, Cbx8, Rpa1, Vps18, Nelfcd, Gca, Hmx3, Dtx4, Ptpra, Specc1,
Rad51ap1, Cnksr1, Tollip, Dipk2a, Bri3, Mrps2, Sdhaf2, Lss, Hnrnpk, Paqr3, Phf5a, Ctns, Ranbp2, Spred1, A130057D12Rik, Tspan33, Gcn1, Cripto, Mien1, Cdkl1, Zfp422, Wscd2, 2610021A01Rik, Rskr, Sycp2,
Eif4e2, Oaz2, Usp44, Pik3ip1, Slc13a4, Cystm1, Gabrg3, Tmem62, Ksr2, Carm1, Ggps1, Asxl3, Cct5, Utp14a, Gsk3a, Cimip2b, Erc1, Ppp1r3b, Mrpl48, Mrps18c, Bcam, Adam5, Tmem258, Optc, Cars1,
Trim47, Apoo, Pi4k2b, Tor1aip2, Nsun3, Gm28043, Eif5, Bex3, Dcdc2b, S100a8, Gmfb, Ap1m1, Marveld2, Coro1a, Gp1bb, Ckap5, Jmjd1c, Polm, Mmgt2, Rras, Stard8, Ptprt, Metrnl, Ltbr, Cyp26a1,
Zfp341, Mlph, Prok2, Spart, Taf15, Aloxe3, Tmem59l, Slc19a2, Ripk4, Pfdn2, Cacng3, Dab1, Pid1, Zfp810, Crot, Emc7, Vdr, Ppp4r4, Hoxc8, Tbc1d10b, Zbtb42, Ddx31, Scarb2, Chrna9, Stx3,
Naa35, Card19, Itgb8, Tsnaxip1, Tbl1x, Rcan3, Bach2, Mapre3, Mtnd6, B3galt5, Stk33, Abhd17a, Ufsp2, Chn2, Tbc1d32, Trpm1, Cetn2, Pdhb, Herc3, Dennd10, Chmp4c, Taf7l2, Ptchd3, Oas1g, Rab23,
Impdh1, Ttll13, Ogfod1, Cep131, Pdpr, Zfp639, Etaa1, Wdr54, Marchf9, Kcnh8, Gpr137b, Mfsd12, Tbc1d25, Coro2b, Tmx2, Dennd5b, Glce, Polr2g, Slc36a1, Cckbr, Dpcd, Bola2, Snrpa1, Arhgdia, Dusp9,
Gm26920, Sdc4, Fnbp1, Lrrc3, Slc25a17, Caml, Irak1, Trim12c, Rimklb, Haspin, Mysm1, Rab36, Rasd1, Cdh24, Ric1, Npr1, Stx18, Samd12, Ascc1, Asb1, Rhbdd3, Ryr1, Pced1a, Bcat1, Kif22,
Ppp1r12b, Trpm8, Nadk, Bltp3b, Grin2d, Zbtb24, Cdc42bpa, Col9a3, Stx5a, Hprt1, Fbxo31, Sco2, Prdm1, Trio, Saysd1, Depdc7, Atn1, Mtr, Xtbd1, S100pbp, Gm44503, Six4, Lypd4, Tatdn1, Catsperd,
Cep41, AU040320, Cnot10, Pgk1, Mylk3, Cdr2l, Lrrc34, Rhoq, Fndc3b, Egr1, Rps4x, Mxra8, Kidins220, Cxxc4, Catsper2, Hs3st2, Rex1bd, F8a, Azin2, Nap1l4, Hip1, Stim1, Zc3h4, Prr14, Adgrg1,
Ell2, Klf7, Rnf38, Psma7, Cgas, Arl6ip1, Atp11a, Shank2, Lonrf3, Brd10, Ppp3cb, Pck2, Lin37, Abcb8, Cd34, Vps9d1, Serpinb6c, Rfesd, Arfgef3, Lrguk, Tpmt, BC049762, Kat2a, Tmem79, Epg5,
Cep72, Gspt1, Fbxo24, Asf1a, Impa2, Mapk8ip1, Rad23b, Nipsnap3b, Hey2, Phf13, Sipa1l1, Flt1, Dtx1, Rabl3, Mecom, Rbfa, Abcf1, Cdkl2, Srp68, Azin1, Gm21981, Casp7, Nfyb, Pkp4, Kcnk2,
Amdhd1, Fmn1, Tlk1, Kcnip4, Ttk, Kif20b, Drc5, Tenm1, Scrn2, Noxo1, Cdk2ap2, Pgap4, Abhd13, Grk4, Hsd17b14, Ss18l1, Plk1, St3gal6, Usp4, Syt5, Mcm6, Gm13090, Fmr1, Folr1, Zfp706,
Prnp, Tmem230, Tmem184a, Vps36, Gtf2h3, Msh5, Sim2, Exoc2, Foxf1, Rnf5, Bnc2, Get1, Igf2bp1, Mrpl28, Fxr1, Nploc4, Pafah1b2, Sh3bp5, Src, Zcchc18, Ndufa7, Slc2a3, Efr3a, Wdr45b, Gm6658,
Gnpat, Rhno1, Il7, Nt5c3, Lrtm2, Ipo7, Zranb2, Kdelr2, Crip1, Pgap2, Syne1, Slc12a9, Chrd, Fry, Iba57, A930004D18Rik, Insyn1, Col8a1, Arhgef4, Sema3b, Zmynd19, Pgf, Tes, B3galnt2, Grb10,
Capn2, Zfp94, Tbc1d10a, Ccdc171, Frat2, Ubb, Gm9776, Dgkg, Patl1, Rasgrp2, Sfi1, Itga3, Nemp2, Glcci1, Stk38, Vil1, Slc61a1, 1700109H08Rik, Zranb1, Thap2, Nanos1, Bri3bp, Vwa3a, Anks6, Dock10,
Septin7, Myo5b, Lipt1, Nudt9, Neil2, Rnf11, Ipp, Slc60a2c, Ramacl, Ebf2, Eftud2, Ints11, Nectin3, Gch1, Qrfprl, Armcx4, Ppa2, Sinhcaf, Scarb1, Fam8a1, Lyrm1, Gcnt2, Stk32a, Rnf19a, Mapk11,
Nfe2l3, Hacl1, Gm29427, Syt6, Tnni3, Tra2a, Prpf8, Tmem151a, Med29, Pigw, Tpcn1, Ddx56, Plekha2, Dnajb12, Csnk2b, Insc, Mpv17l2, Serping1, Hectd1, Rnd2, Cdx2, Atmin, Ipo13, Hpgd, Immt,
Cand1, Ncoa2, Smarcd3, Hnrnpab, Iqank1, Zfp661, Slc9a7, Golt1b, Safb2, Tasor, Insr, Kif5c, Nfatc2ip, Dennd5a, Arhgap22, Mindy2, Taf10, Phf21a, Irs4, Atxn1, Lmf2, Ttbk2, Trim32, Arl5b, Mixl1,
Mrps22, Tmem132e, Phyh, Prmt9, Gaa, Mfap1a, Gm11992, Gdpd1, Naf1, Tnk2, Tbx4, Dpp8, Zfp128, Gm13889, Tmbim4, Thbs3, Gnaz, Aarsd1, Rai14, Stil, Mphosph8, Drc8, Zdhhc12, Efhd1, Slc25a10,
Plekhj1, Usp24, Tmem179b, 2210016L21Rik, Rasef, Eef1akmt1, Pcgf1, Hps1, Mmp28, Mthfd2l, Urb2, Kcnb1, Zbtb4, Arfip1, Cbx2, Guf1, Ech1, Prdx1, Rab24, Slc38a12, Aldh2, Mcm8, Myl4, Ppp6r3, Usp45,
Eid2, Mbtd1, Rbm34, Lix1, 4933414I15Rik, Cntln, Foxp4, Ywhaq, Zfp74, Shisa2, Cyb561, Chd3, Rxylt1, Slc52a2, Idua, Dpysl5, Wdr46, Dctd, Cdc37, Jmjd4, Ccnk, Ptpn12, Nfic, Nrg2, Pom121,
Mgst3, Creg1, Sec31b, Nop58, Rundc3b, Rae1, Tex2, Cttn, Asic1, Abcb6, Dnajb5, Trmt10c, Mrrf, Slc5a9, Taz, S100a6, Rbms1, Zfp9, Ddx42, Crct1, Nfib, Vps33a, Gnptab, Plpp5, Tsc22d4,
Pcca, Ano1, Tdrd7, Cped1, Gpr160, Dnajc25, Pds5b, Zmynd15, Necab3, Wwtr1, Ubxn1, Nup88, Erlec1, Ppid, Aamp, 4933430I17Rik, Paf1, Cplx3, Tbc1d15, Orc4, Zfp518b, Selenof, Itprip, Abraxas1, Eng,
Uap1l1, Aurkb, Cntfr, Mpdz, Atg4c, Senp8, Slc25a2, Cnot4, Aven, Ddx3x, Pef1, Hmgcll1, Pole3, Dhrs13, Spock3, Gadd45a, Cep83, Insig2, Hddc2, Ykt6, Myo19, Baz2a, Mknk2, Gpx7, Rpl19,
Mpzl1, Adgrg2, Thbs1, Wdr90, Klf3, Rnf113a1, Ltbp4, Ly6g6d, Sec24c, Gdf10, Mctp1, Klhl36, Tcfl5, Aldh16a1, Psmb4, Gsn, Spns1, Acot11, Farp2, Lratd2, Zfp260, Ppil1, Tgfbr3l, Prepl, Ulk2,
Orc6, Kctd11, Prpf19, Adcy9, Gm20503, Golm2, Ccnt1, Ezr, Cfap44, Cilk1, Nhs, Lgals4, Ccnd1, Kif21b, Tmem52, Zfp213, Tnpo2, Rnps1, Immp2l, Trim26, Sertad2, Ehf, Pabir1, Zfpm2, Foxd2,
Farsa, Nus1, Sdk2, Rb1cc1, Spr, Fndc5, Brcc3, Csrp1, Fem1c, Rangap1, Primpol, Ighv8-2, Ift27, Hdac10, Dtd2, Senp7, Pdk3, Slc41a2, Sub1, Scn5a, Zfp346, Hnrnpa0, Thrap3, Cdyl, Ube2r2,
Or13c7, Hspb9, Cadm1, Sugp1, Or4c101, Tulp4, Scaf4, Adamts15, Ddhd1, Aplf, Rps27, Popdc3, Snx29, Maged2, Acat1, Ttc28, Ptgis, Dnaaf5, Supt4a, Acad9, Tyw3, Aanat, Mlkl, Pld2, Bltp1,
Cep290, Ppan, Rgs16, Nup133, Pym1, Wdr45, Mmp10, Cux2, Rsl1d1, Trpv2, Ifrd2, Cox5b, Fam110b, Lcorl, Nxph1, Cnot1, Dolk, Xkr6, Vps35, Ube3c, Mroh5, Hmgn5, Fanca, Stam, Bloc1s2,
6430548M08Rik, Golim4, Wdr53, Hsf2, Kctd3, Mtrex, Bbip1, Dab2, Zfr2, E2f5, Nol4l, Fam133b, Entrep2, Zfp688, 4930535I16Rik, Usp8, Fev, N4bp1, Zfp36l1, Supv3l1, Faf1, Mybbp1a, Tex9, Hmces, Dock3,
Nlgn2, Fbxo27, Ifitm7, Lig1, G430095P16Rik, Chad, Ydjc, Galk1, Daxx, Mterf3, Acd, Elmo1, Zfp524, Golga5, 4833439L19Rik, Unc119b, Slc43a2, Cfap74, Pigyl, Lrrc8b, Dok2, Copg1, Shmt1, Atp8b5, Itm2a,
Serpini1, Alkbh1, Odc1, Arpc2, Aspscr1, Cstad, Greb1l, Ankrd42, Eef1d, Luc7l, Hyal3, Slc2a6, Lama1, G6pc3, Lmnb1, Polr2e, Ipo4, Slc24a4, Akap5, Derl3, Fam161a, Rpl7a, Vipas39, Synpr, Sphk2,
Pnpla7, Atxn2, Dmtn, Fdps, Cep63, Sfxn4, Nono, Prdm16, Rasl11a, Fbxw9, Epb41l4b, Wdr93, Sco1, Gramd4, Pgam2, Fbxl2, Unc5a, Mavs, Bscl2, Naa25, Mrpl1, Mgat5b, Pdzk1ip1, Pkp1, Sirpa,
Scrg1, Nprl2, Cdh1, Lgr5, Cbfa2t3, Lactb2, Myo6, Atp8a2, Ercc2, Fabp7, Ferry3, Dnai3, Fkrp, Zfp207, Lat2, Nod1, Cenatac, Gad2, Dot1l, Rc3h2, Upf2, Atl3, Cdkn2b, Zfp384, Mbtps1,
Osbpl1a, Rnf170, Mtx3, Atp6v1c2, Sos2, Foxj2, Atg9a, Shd, Wdr91, Cit, Rab11fip4, Wnt7b, Mybl2, Npr2, Pgam1, Sec23b, Utp15, Ggnbp2, Pif1, Atp2c1, Cdkn3, Nisch, Mdga1, Pxmp4, Fbxo32,
Prr19, Zfp598, Raf1, Cbx6, Rgs12, Cacng4, Dmxl2, Ubiad1, Ndufs5, Pkp3, Srsf9, Col4a4, Tiparp, Ssbp1, Dynlrb2, Hoxa1, Mtnap1, E2f4, Hdgfl2, Dscam, Evpl, Nans, Olfml2a, Mtmr3, Purg,
Lrsam1, Gsx1, Mcee, Timm10, Sfxn2, Zbtb7b, Sv2c, Kcnb2, Rrp9, Rps11, Gmfg, Arid3b, Nrp1, Vcpip1, Sh3gl2, Copg2, Qtrt2, Ippk, Cdk5r2, Ankrd28, Xpot, Znrf2, Spint2, Cdk7, Aars2,
Adamts14, D5Ertd579e, Zfp628, Podn, Pdcl, Stk4, Ctdsp2, H2az1, Epc1, Impa1, Psip1, Gpc4, Plat, Erbin, Zbbx, Sertad4, R3hdm4, Pstpip2, Adck2, Cdh10, Srsf3, Cerkl, 5730522E02Rik, Ssr2, Plekha5,
Greb1, Snrpb, Gria2, Fam222a, Dad1, Timeless, Glrx3, Ephb4, Gngt2, Mst1r, Sri, Man1a2, Dysf, Trh, Mrps28, Gata4, Tle2, Rasd2, Sec14l4, Ston2, Gli3, Btbd9, Lipg, Iapp, Pabpc1,
Runx2, Cyp4f13, Eef2kmt, Tulp3, Tfe3, Pdxp, Sh3rf3, Ppil4, Coa4, Gm10961, Atp13a3, Ccnjl, Gnai3, Idh3a, Camsap1, Klf13, Plekho1, Cfap251, Pdrg1, Pop1, Amz1, Lsm7, Ice2, Gm21985, Wrap53,
Slc49a4, Pkd2l2, Sec61a1, Tbc1d4, Cntnap2, Akt1, Glmn, Dym, 3110070M22Rik, Colec12, Ubc, Morc4, Rps8, Keap1, Ralgds, Kbtbd3, Mcur1, Hspb8, Kcna1, Usp38, Sh2b1, Dlgap2, Rsph9, Kcnk12, Cnih2,
T, Usp12, Gas2l1, Fip1l1, Ttc34, Zw10, Prr11, Ccdc40, 1700102P08Rik, Slc3a2, Arhgap33, Egfem1, Fpgt, Crebrf, Zfp248, Agpat2, Letm2, Lrp1, Arl8b, Tmem39a, Ets2, Nox4, Slc13a2, Tm9sf2, Elfn1,
Dera, Chpf, Extl3, Tbce, Ice1, Gpank1, Krabd3, Map1a, Ppp1r7, Gabpa, Mtch1, Foxp2, Fam78b, A930002H24Rik, Ppp2r5c, Tmem94, Smpd2, Nes, Rcc2, Depdc1a, Adgre5, Tyw5, Spink2, Tmed9, Kcng2,
Abhd17b, Rgs2, Elof1, Trim46, Mapre2, Arid4b, Coxfa4l3, Zfp93, Plcb4, En1, Ilrun, Ccdc69, Mlxipl, Fgfr1, Rab15, Kdm5b, Map3k3, Mdp1, Sun1, Tmem243, Clasrp, Cd109, Atoh7, Cks1b, Zpbp,
Acacb, Rps6ka6, Ccnyl1, Cdc42ep4, Foxred1, Hcfc2, Fbxo43, Palm, Anxa5, Sae1, Lrrc49, Gm9949, Cyc1, Kif26b, Foxp1, Wnk4, Tfdp1, Sik1, Gpc2, Pus7, Lgi3, Trp53i11, Psma5, Evc, Ppox,
Dnah14, Slc12a2, B4galt3, Prkar2b, Otulin, Fut8, Traf7, Smyd4, Nhej1, Caskin2, Plcb1, Cfl2, Chd7, Adrb2, Slc25a45, Tlcd2, Stau1, Fam76b, Phldb2, Egf, Tanc1, Nmd3, Fmnl1, Zbtb34, Ccdc30,
Eya3, Tada3, Ctsd, Plek2, Elac2, Zfp383, Orai1, Smdt1, Rassf2, Nasp, Pard3, Coq5, H2ax, Stoml1, Slc39a11, Bhlha15, Nfia, Gm28374, Rab3gap2, Fkbp2, Smg6, Tmem229a, Cox7c, Rragb, Tmem120b,
Slc39a14, Acsf2, Hgfac, Sema3f, Trim24, Rida, Gata2, Utp23, Tmem41b, Snhg16, Meig1, Zfp609, Nme7, Pemt, Drc10, Actl6a, Pcnp, Slc8b1, Racgap1, Lrrc1, Fas, Saxo2, Atp5mc2, Insl3, Rfx7,
Sbno1, Fnip2, Foxa3, Pnpla6, Pax2, Sema3c, Sdcbp, Snx10, Abhd8, Ppargc1b, Cyp51, Nacc2, Fam110c, Dhrs1, Txlna, Ppp3cc, Tspan4, Cldn11, Thoc3, Anxa11, Pcdhgc4, Nsdhl, Gtf2ird1, Tmem14a, Adamts8,
Stx6, Mfap3l, Zfp930, Gpx4, Trim27, Akap11, Paip2, Naa12, Def6, Ing2, Kctd20, Tsc1, Rsrc1, Mas1, Npcd, Ndufaf7, Agtrap, Gm3336, Drgx, Trim37, Fgf2, Rad1, Fam32a, D930048N14Rik, Thoc6,
Pnpo, 9430015G10Rik, Pdia6, Casq1, Itpkc, Epb41l5, Slc12a4, Peli1, Sdr9c7, Ndufb8, Pdgfra, Cav2, P3h2, Doc2b, Susd3, Fhip2b, Ppp2r3a, Trim6, Slc26a5, Socs3, Dlg5, Acadl, Cdc42ep3, Vkorc1l1, Aff4,
Arl4a, Rpap2, Mettl3, Yaf2, Med18, Fastkd3, Zrsr2-ps1, Mapt, Megf9, Macroh2a1, Kcnip2, Gad1, Apba3, Wdr83os, Ncbp3, Myl9, Gm10549, Art5, Dtx3l, Pals2, Paip1, Kdm2b, Npas1, Hnrnpd, Pold3,
Zbtb7c, Plcd1, Wdr74, Smap2, Kyat3, Syngap1, Cyp3a11, Hdgf, Arhgef39, Rps5, Slc25a36, Htra3, Ak8, Dgcr2, Fh1, Tent5b, Zbtb20, Dpy19l1, Fzd1, Foxj3, Ncald, Fam131a, Syndig1, Ly6e, Sclt1,
Smg5, Tmem271rt, Znrf1, Luzp1, Mlst8, P4ha1, Icam1, Pitpna, Cables2, Rspry1, Mycbp2, Slc6a20a, Spsb4, Pcdhgc3, Lonp1, Col19a1, Bcl6b, Zbtb16, Trmo, Cpne8, Cyp39a1, Rbbp9, Ralb, Brdt, Sec24d,
Fam3a, Hspbp1, Dclre1a, Edn1, Etnk2, Xpo5, Myo1h, Cxcl12, Ankrd24, Tigd5, Ano8, Ubr4, Ift88, Asl, Kif5b, Sephs2, Wwc2, Rap1gds1, Wdr12, Cyp4f18, Vezt, Cdkl3, Uqcc6, Fam3c, Pgam5,
Rai1, Timm17b, Ube2j1, Edf1, Uchl1, Zmiz2, Flnb, Tmem234, Deptor, Mindy3, Sfmbt1, Atoh8, Vti1a, Fastk, Gm11149, Letm1, Lin52, Ppp2r2b, Wdr36, Klhl28, Resf1, Pus3, Adcyap1r1, Spag6, B4galt5,
Gucy1a1, Polr2h, Ddx50, Gstp2, Trappc1, Cacna2d4, Gcat, Vkorc1, Ube3a, Yrdc, Smc2, Pafah1b1, Ints6l, Mchr1, Champ1, D8Ertd738e, Irf2bp2, Vsig10, Arl6, Syngr4, Kmt2b, Adam23, Gjc1, BC106179, Grn,
Lrrcc1, Cobl, Hint3, Rbks, Sbk1, Tmem86a, Exosc1, Snrnp200, Kcnj1, Rpap3, Ca3, Ell, Tmem42, Bmp4, Asb6, Ppme1, Tcta, Plpp7, Eif4a3, Snx9, Pfdn5, Mims1, Pnma2, Gorasp2, Efcab10,
Znhit6, Ptpro, Chkb, Cbfb, Usp37, Psmd8, Pced1b, Hcrtr1, D3Ertd751e, Anp32b, Gorab, Hspbap1, Klhl29, Wnt9a, Lrrc51, Gm9925, Slc9a5, Mafa, Wiz, Secisbp2, Mrpl52, Fam167a, Drc3, Sohlh2, Sde2,
Gm15217, Chd2, 9530068E07Rik, Actn3, Prtn3, Usp20, Polr1c, Atp5mf, Polr3h, Entpd6, Stmn1, Cyp4f17, Rps6kl1, Aldh1l2, Lbr, Arl6ip4, Nolc1, Tom1l1, Creb3l2, Cmtm1, Trim36, Rufy4, Mgme1, Zfp281, Mex3c,
Mier2, Ang, Pygo1, Nufip2, Hnrnph1, BC025920, Setd7, Zfas1, Ankrd10, Ocel1, Nudt21, Syne3, Zbed4, Ccdc88a, Mns1, Fbxl14, Pecr, Hoxb5, Nfix, Srrm2, Derl1, Gng8, Plpp1, Tbx21, Ift74,
Tmem260, Eno3, Mcph1, Map1b, Aqp11, Gga2, Fbxo36, Bst2, Efcab11, Ints9, Arfgap2, Igfbp4, Lnpk, Dazap1, Mgat4a, Mib1, Pdcd6, Zfyve16, Tecr, Lrp8, Map7d1, Piezo1, Mrap2, Myl12a, Ahdc1,
Foxq1, Ccdc90b, Prkx, Wrn, Ccnh, Zfp558, Pcbp3, Tra2b, Ppp2r5b, Sirt4, Eya2, Msantd2, Efs, Chga, Slc39a2, Lamc2, Spry2, Pwp1, Gnas, Lime1, Lmo2, Bzw1, Zfyve9, Hsf1, Arpc1b,
Tfrc, Ccne2, Slc27a6, Gpr75, Als2cl, Tcf7l2, Nampt, Mapk1ip1l, Sstr4, Fbn1, Enkd1, Pdpn, Marcks, Opa1, Klhdc4, Zfp60, Gm10941, Rad23a, Reps2, Unc79, Cibar2, Spag7, Zscan10, Ppp1r8, Tm6sf1,
Elmod1, Necap2, Efcc1, Tob1, Serpinb9, Rec8, Rin1, Ido1, Lpar5, Lsm3, Ndufa8, Rnase4, Mrps31, Spty2d1, Slc22a23, Btrc, Epha2, Tex15, Zfp426, Hspa5, Nol3, Carnmt1, Tnfaip8l1, Kmt5a, Aldh7a1,
Grin1, Elavl2, Rbm39, Auts2, Snapc3, Prrc2c, Nusap1, Srrd, Eif2b4, Acaca, Daam1, Ptcd2, Bcl7c, St3gal3, Wdr35, Dcun1d2, Atraid, BC034090, Nap1l5, Uck1, Cc2d1a, Slc7a1, Atp6v0d1, Slc39a3, Lsr,
Mdh1, Pqbp1, Magi2, Nipbl, Mettl2, Gng14, Htr1d, Abcc5, Rhobtb3, Triap1, Tmc6, Atg2b, Arhgef7, Flnc, Gm10715, Ptov1, L3hypdh, Lyn, Hhex, Zfyve27, Rhbdd1, Tmem11, D630045J12Rik, Tcerg1, Eif3d,
Bahd1, Bid, Nudt8, Crnkl1, Anp32a, Sergef, Dhodh, Gm10295, Gprin3, Unc13d, Lingo2, Rbl2, Sox12, Cdc37l1, H6pd, Napa, Donson, Etv6, Stk26, Sesn1, Coxfa4, Selenoh, Zfp142, Ythdf3, Polb,
Ywhaz, Hnrnpm, Gpr3, Telo2, Slc16a11, Sars1, Gm9978, Sumo3, Smim14, Ube2i, Trim41, Rab3a, Psph, Tmem115, Itpr1, Crebl2, Zfp994, Nckipsd, Spata32, Rflna, Anapc11, Slc20a1, Lhx3, Lrrc8a, Etfbkmt,
Rpl37a, Zfp263, Tmem220, Taf6l, Bcar3, Gpc3, Rars2, Phf19, U2surp, Ndufa1, Sltm, D630036H23Rik, Zfp612, Tzmp1, Zfp473, Cables1, Gtf3a, Aco2, Rbm20, Tamalin, Antkmt, Nelfb, Lag3, Kxd1, Tmem216,
Clcn7, Dhtkd1, Baz1a, Esco2, Lrrc36, Lrwd1, Dipk1a, Meltf, Rab11a, Mettl18, Tuba1a, Ptgr3, Ap1g2, Arl2, Arhgef26, Slc25a26, Slc7a2, Vrk1, Gm5444, Mrm1, Ppat, Pbx4, Hsd17b7, Asah1, Thap7,
Ipo11, Prdm10, Acad10, Gemin5, Snx21, Scgb1c1, Herpud2, Crispld2, Lmbrd2, Ntm, Med13l, C2cd5, Commd1, Pigf, Cdc25a, Lap3, Plau, Ppp3r1, Rarg, Rasa3, Fat1, Dync1li1, Pus7l, Slc6a17, Smad3,
D130043K22Rik, Naa20, Samd13, Hdac5, Ggnbp1, Scn9a, Gng12, Bod1l, Ccdc88c, Ctsb, Hmbox1, Pkn3, Vamp4, Gmip, Cdc50a, Eif3g, Crtap, Garnl3, Slc50a1, Pla2g6, Erg28, Foxe1, Extl1, Ttpa, Nopchap1,
Zfp87, Capn3, Otud7a, Tspan9, Trmt61a, Cdh18, Hap1, Gstt2, Mrps16, Aars1, Adra1a, Utp4, Rpp21, Rnd1, Irf1, Rtf2, Zfp1006, Gga3, Ndufaf1, Reps1, Med21, Ufd1, Kdg4, Dph3, Ogdh,
Atg2a, Ammecr1l, Cnp, Tm2d3, Eif5b, Tnip1, Saal1, Tmem80, Ttl, Trmt6, Phf7, Kdm5c, Nol4, Sugt1, Ppp6r1, Klf9, Baz2b, Elovl5, Trmt2b, Cdc50c, Tshz3, Tatdn2, Slc26a6, Mboat7, Rhob,
Poli, Bud13, Marchf6, Rab39b, Atp6v1f, Stx12, Kbtbd11, Kctd10, Zc3h12d, Hmox1, Jazf1, Btg2, Sbf1, Sdf4, Ube2k, Ugdh, Arc, Bnip2, Ccdc62, Apoa2, Zdhhc24, Aebp1, Rprd2, Ptprn, Ttc22,
Fbxo38, Nt5c, Kdf1, Nexmif, Dcun1d5, Rnf125, Lrrc9, Pdzd7, Camk1, Slc29a1, Slc19a1, Trit1, Tpm4, Cenpp, Ak1, H2-T24, H2-T13, Mtfr2, Nubp2, Artn, Thra, Dazap2, Hexa, Atl1, Oxsr1,
Nt5m, Atad2b, Commd1b, Cklf, Traf3ip2, Aasdhppt, Spag4, Dlg3, Vezf1, Trabd2b, Kri1, Naa15, Apeh, Ntsr1, Ndufs8, Nckap5, Map4k4, Arhgap36, Myo3a, Dpy19l3, Denr, Kit, Dock8, Arhgdib, Wnt5a,
Mrps18b, Osbpl5, Dnajc14, Mis18bp1, Sox17, Arhgap31, Gpr21, Lta, Agfg1, Knstrn, Crem, Ogfod3, Sil1, Arhgap4, Tnnt1, Cacnb3, Pcnx4, Vamp8, Il17d, Rcor3, Fmo5, Gm5089, Zdhhc23, Lpcat3, Abtb1,
Lgr4, Csgalnact2, Tssk6, Spring1, Tcf24, Ipo5, Rtbdn, Phactr4, Clba1, Chaf1b, Utf1, Mks1, Pacsin2, Lhx9, Gan, Adgrb3, Eps8l1, Secisbp2l, Ak3, Mrpl40, Srrm3, Slc35e2, Chka, Fgf9, Rasal1,
Cc2d1b, Lmo7, S100a14, Bloc1s3, Mtnd1, Pawr, Ncoa6, Rgs22, Crlf2, Ro60, Clgn, Rpl13a, Eddm13, Rraga, Rack1, Zscan22, Gmppa, Ola1, Zscan29, Ddx23, Cpped1, Pam, Gemin2, Pin1, Slc17a6,
Card10, Septin6, Elp2, Ciao1, Zfp787, Tkt, Cblb, Fez1, Zscan12, Pcnt, Angel1, Elf4, Six2, Pdcd2l, Sgta, Mark4, Slc5a6, Dalrd3, Nags, Trmt11, Gadd45g, Ppia, 1700020N01Rik, Serac1, Actr3,
Gucy1a2, Rmi1, Atp2b1, Calb2, Uros, Atg101, Ppp1r35, Txndc12, Clvs2, Gli1, Ell3, Scpep1, Hykk, Bsg, Herc4, Tmcc3, Gpx1, Fbxl21, Coro6, Dgka, Ascl2, Mboat2, Gpr63, Ifnar1, Gm20479,
Myrf, Pcx, Nubpl, Ubac1, Apela, Cd68, Chst3, P2ry1, Spsb2, Optn, Abhd12, Apbb1, Vstm4, Nudcd1, Atp5f1b, Rorc, Enox1, Kiz, Map4k5, C730034F03Rik, Man2c1, Ankle2, Slc4a5, E2f6, Nbr1,
Ndfip2, Apmap, Khdrbs3, Mrpl53, Irf3, Dnai1, Rprm, Ccna2, Mmut, Klhl2, Mgat4b, Lrp5, Synrg, Eif2s2, Zfp69, Cyb5d1, Nadk2, Lman2, Creb3l3, Cnot11, Zfand5, Dhps, Bpi, Kcnc2, Nup54,
Erich2, Mpc1, Nfxl1, Bspry, BC035947, Rusf1, Kdm6b, Xpo7, Rtcb, Ehd3, Pllp, Irs3, Pbld1, Klf15, Ebf3, Oplah, Hmgxb3, Slc25a38, Nop56, Lamtor5, Arpc3, Hsp90ab1, Tram1, Eml1, Ssc4d,
Zswim1, Lhfpl2, Tle1, Ralgapb, Shisa9, Usp34, Zmiz1, Gpd2, Arhgef25, Akap7, Socs4, Nbea, Zc2hc1a, Hat1, Rrp1, Dnajb9, Ilf2, Lrba, Gm9903, Pmvk, Edem1, H1f3, Myo1e, Rnaseh2a, Or10al7,
Rnf227, Ints3, Tmprss9, Prss45, Pan3, Mastl, Zfp3, Tmem223, Naca, Cep57l1, Stimate, Ece1, Ankrd33b, Glis1, Dmap1, Trip13, Ccdc87, Nlgn3, Hnrnpf, Ptges3, Hk1, Fam78a, Rpl10l, Btbd8, Tex19.1,
Slc39a6, Naxe, Nars2, Phf1, Twf1, Fign, Bicd2, Ak9, Pprc1, Hps3, Daglb, Tomm40, Sos1, Cntn5, Arhgap28, Stn1, Wee1, Wapl, Snrnp35, Aptx, Ptpn1, Bccip, Gm10382, Eef1b2, Ankib1,
Mef2a, Gins4, Trappc4, Ndufv2, Dynlt4, Lhcgr, Tmem214, Gm28044, Timp2, Zfp62, Egr3, Natd1, Trps1, Polr1has, Ift54, Slc16a3, Mtrr, Fance, Setx, Pbx3, Dennd6b, Galr3, Ppp1r18, H1f1, Bcl3,
Zdhhc17, Spata6, Ctsa, Tet1, Acbd6, Grhpr, Gpr12, Egfr, Zfp11, Dcaf5, Adcy1, Rabif, Pold4, Spata24, Notch3, Sox15, Sik3, Det1, Prmt5, Cxcl17, Klf4, Tubb6, Cfdp1, Kdm4d, Emid1,
Smpd4, Cmtr1, Gclm, Noc3l, Timmdc1, Timm50, Schip1, Gata3, Airim, Col4a3, Epn3, Gnai2, Mitd1, Isy1, Scamp4, Abcc4, Erp44, Itpripl2, Sirt6, Phkb, Anapc16, Wnk2, Dennd6a, Srpk1, Smad4,
Atp2b4, Ror2, Chuk, Cep152, Akap13, Rsph1, Hnrnpdl, Ing3, Abi3, Chaf1a, Camkmt, Prkag3, Padi2, Tbp, Mob3b, Hnrnpl, Mycn, Rab5a, Nptxr, Zfp110, Gpi1, Foxo4, C1ql4, Men1, Cdt1,
Eral1, Mycbp, Slc7a10, Eprs1, Gnao1, Ntaq1, Snai3, Tnfrsf8, Onecut3, Mau2, Prrc2b, Aldh1b1, U2af2, Mcf2, Zfp664, Ngef, Dnajc19, Tmem126a, Sapcd1, Pold2, Rmi2, Prpf31, Cfap100, Sesn2, Pianp,
Alkbh2, R3hcc1, Gm5468, Smndc1, Wdr83, Narf, Rragc, Clasp1, Nfu1, Hcn3, Myrip, Gar1, Mrm3, Nf1, Acp6, Fabp3, Crls1, Il11ra1, Ggct, Zfp777, Mcm7, Igdcc4, Alyref2, Sulf1, Vamp3,
Inka1, Derl2, Snca, Col23a1, Slc49a3, Lamtor4, Stam2, Psmd11, Wipf2, Nptn, Calcr, Myo9b, Tubb5, Acvr2a, Tbkbp1, Kctd6, Prdm6, Paqr8, Rabgef1, Parn, Ssbp3, Exoc8, Slc2a13, Tmem91, Agap1,
Hexd, Elac1, Utp25, Nqo2, Frg2f1, Sdc3, Pgm2, Lrrc59, Foxh1, Fam217b, Pole2, Gipc2, Tfdp2, Hdhd3, Ttyh1, Ddx6, Eif3b, Zdhhc21, Tssc4, Trib1, Frat1, Smg1, Mettl23, B4galt2, Katnal1,
Fhl4, Lhfpl5, Usp19, Rasgef1b, Ubl5, Foxn4, Umad1, Lims2, Txnl4b, Dnajc21, Btaf1, Itsn1, Thap11, Slc35b1, Dll4, Bcl7b, Ints5, Papola, Raver2, Fdft1, Znrf3, Tmcc1, Tubb4b, Dnajb4, Ddx27,
Ahcyl1, Fth1, Serpine2, Riok1, Pik3r3, Ncf4, Rab31, Gys1, Haus4, Sptan1, Uxs1, Nuf2, Lmtk2, Glra1, Socs5, Rab28, Fndc4, Asap2, Scfd1, Recql5, Rnf157, Gsc, Axin1, Bmp8b, Rap1a,
Blnk, Usp46, Cdk5rap3, Ruvbl1, Ino80c, Lrrc27, Dkk3, Mis18a, Nxpe3, Olfm3, Elovl6, Irx5, Serpine1, Slc26a11, Gxylt1, Asxl2, Sugp2, Fam117b, Atp13a1, Uri1, Asb3, Wdr37, 2700049A03Rik, Stkld1, Rest,
Rps9, Aste1, Pth2r, B4galnt4, Tpr, Cog6, Hivep2, Mad2l2, Rab21, Tmem59, Zpbp2, Plagl1, Hsd17b8, Vsx2, Srsf10, Tcf19, Foxb2, Lhb, Kansl1l, Map3k5, Pdk1, Mboat1, Bbs4, Tbcb, Zfp236,
Bmpr1a, Podxl2, Retreg3, Rnaseh1, Slc35f3, Cry2, Prss36, Ssr3, Tvp23a, Syce1, Kat6a, Chd6, Selenon, Batf2, Cnot3, Prdm11, Nr0b1, Plk2, Polr1g, Rbm48, Use1, Cetn4, Rpl21, Zfp280b, Prkag2,
Defb36, Jcad, Kcns2, Fbxo25, Ifrd1, Lmbr1l, Zbtb35, Diablo, Gm43720, Lrp10, Cnpy2, Brpf1, Ndufa11, Usp10, Slc6a6, Pitpnm3, 4930519P11Rik, Kin, Gja8, Slc22a17, Map4k3, S100a3, Mrpl32, Nalf2, Dag1,
Tufm, Zc3h7a, Stk32b, Gem, 2210418O10Rik, Lpcat4, Uqcc3, Hes2, Gfpt2, Myo5a, Anks1b, Gpr137, Ca13, Nsl1, Gm43738, Kcnt1, Vrk2, Prkar1b, Agps, Gpld1, Mrpl58, Plcxd1, Rft1, Eapp, Cep162,
Cdc42se2, Snx18, Dbf4, Map3k2, Lingo3, Fbxl18, Fa2h, Trhde, Ppp1r2, Mark2, Cmas, Nle1, Dll1, Adamtsl3, Ptges2, Poll, Msh2, Dock11, Btbd2, Cep20, Mphosph9, Chdh, Sfrp1, Zfp729a, Gcfc2,
Slc51b, Chd1l, Pus1, Dll3, Pxdc1, Ppp1r14a, Lrrn2, Abhd16a, Psmg2, Rims2, Ccdc68, Med20, Thap12, Lzts3, Ankrd29, Glis3, Miga1, Zzef1, Ftl1, Gjb3, Kdelr3, Dmrt3, Agbl3, Ctnna3, Sbk2
